Organism: Homo sapiens
Source: SignatureDB (Staudt laboratory)

Genes (10):
BCL6, CSTB, FAM3C, ITPKB, LMO2, IRAG2, MME, MYBL1, SPINK2, VCL

Gene list: GCB GT ABC AFFY
